Organism: Mus musculus
Source: miEAA, GO Annotations indirect mature

microRNAs (33):
- mmu-miR-142a-5p
- mmu-miR-149-5p
- mmu-miR-15a-5p
- mmu-miR-17-5p
- mmu-miR-1958
- mmu-miR-223-3p
- mmu-miR-26a-5p
- mmu-miR-297b-3p
- mmu-miR-29a-3p
- mmu-miR-29b-3p
- mmu-miR-29c-3p
- mmu-miR-3093-5p
- mmu-miR-3102-3p
- mmu-miR-324-3p
- mmu-miR-329-3p
- mmu-miR-340-5p
- mmu-miR-344d-3p
- mmu-miR-344e-3p
- mmu-miR-34b-5p
- mmu-miR-362-3p
- mmu-miR-410-3p
- mmu-miR-466a-3p
- mmu-miR-466d-3p
- mmu-miR-466e-3p
- mmu-miR-466i-3p
- mmu-miR-466n-3p
- mmu-miR-467g
- mmu-miR-5101
- mmu-miR-541-5p
- mmu-miR-669m-3p
- mmu-miR-758-3p
- mmu-miR-7b-5p
- mmu-miR-9-5p

microRNA set: Golgi to endosome transport (GO:0006895)
